Glucose metabolism (Glucose metab)
Therapeutic Target Database, clinical trial target



Drugs by highest clinical status
Phase 2: INS-1 (modulator)
